GO term: cell wall biogenesis
Species: Nakaseomyces glabratus CBS 138
Database: Gene Ontology annotations
Description: A cellular process that results in the biosynthesis of constituent macromolecules, assembly, and arrangement of constituent parts of a cell wall. Includes biosynthesis of constituent macromolecules, such as proteins and polysaccharides, and those macromolecular modifications that are involved in synthesis or assembly of the cellular component. A cell wall is the rigid or semi-rigid envelope lying outside the cell membrane of plant, fungal and most prokaryotic cells, maintaining their shape and protecting them from osmotic lysis.
Identifier: GO:0042546
Parent terms: is a cellular component biogenesis; is a cell wall organization or biogenesis
Child terms with annotated genes: fungal-type cell wall biogenesis (14); cell wall macromolecule biosynthetic process (12); spore wall biogenesis (2); cell wall assembly (2)
Aspect: biological process
Evidence codes: IEA electronic annotation

Genes annotated directly (3):
- CAGL0L06534g: acts upstream of or within, IEA
- KNH1 (Knh1p): acts upstream of or within, IEA
- KRE9 (Kre9p): acts upstream of or within, IEA

Further genes annotated to more specific terms (19):
ANP1, CAGL0H10120g, CAGL0I00484g, CAGL0L07216g, CAGL0M00220g, CAGL0M09361g, ECM33, FKS1, GAS2, GAS5, GPI14, KRE5, MNN10, MNN11, MNN2, OCH1, PBN1, ROM2, SKT5
